Organism: Rattus norvegicus
Source: Gene Ontology annotations
Aspect: biological process
Evidence codes: IBA biological aspect of ancestor; IEA electronic annotation; IMP mutant phenotype; ISO sequence orthology; ISS sequence or structural similarity

Genes annotated directly (6):
- Lama3 (laminin subunit alpha 3): involved in, IMP PMID:8923212
- Plec (plectin): involved in, ISS; IBA; ISO
- Lamc1 (laminin subunit gamma 1): involved in, IEA; ISO
- Col17a1 (collagen type XVII alpha 1 chain): involved in, IEA; ISO
- Dst (dystonin): involved in, ISO
- Itgb4 (integrin subunit beta 4): involved in, IEA; ISO

GO term: hemidesmosome assembly
Assembly of hemidesmosomes, integrin-containing protein complexes that bind to laminin in the basal lamina. Hemidesmosomes form the contact between the basal surface of epithelial cells and the underlying basal lamina.
Identifier: GO:0031581
Parent terms: is a cell-substrate junction assembly
